Organism: Homo sapiens
Source: Probes & Drugs

Targets (8):
- HTR6 (5-hydroxytryptamine receptor 6): biochemical pActivity 5.75
- HTR3A (5-hydroxytryptamine receptor 3A): biochemical pActivity 5.64
- CHRM1 (cholinergic receptor muscarinic 1): biochemical pActivity 6.52
- HTR2A (5-hydroxytryptamine receptor 2A): biochemical pActivity 5.47; cellular pActivity 7.17
- CHRM4 (cholinergic receptor muscarinic 4): biochemical pActivity 5.84
- CHRM5 (cholinergic receptor muscarinic 5): biochemical pActivity 6.52
- CHRM3 (cholinergic receptor muscarinic 3): biochemical pActivity 6.52
- HTR2C (5-hydroxytryptamine receptor 2C): biochemical pActivity 7.97; cellular pActivity 6.78

Compound: PF-03246799 hydrochloride
